C6orf201
Homo sapiens, miEAA, NPInter mature

microRNAs (24):
- hsa-miR-1278
- hsa-miR-145-3p
- hsa-miR-1468-5p
- hsa-miR-1914-3p
- hsa-miR-205-3p
- hsa-miR-2113
- hsa-miR-2116-3p
- hsa-miR-218-1-3p
- hsa-miR-22-3p
- hsa-miR-299-3p
- hsa-miR-3140-3p
- hsa-miR-3169
- hsa-miR-377-3p
- hsa-miR-4318
- hsa-miR-486-3p
- hsa-miR-511-5p
- hsa-miR-5195-3p
- hsa-miR-520f-3p
- hsa-miR-627-5p
- hsa-miR-629-3p
- hsa-miR-636
- hsa-miR-659-3p
- hsa-miR-892a
- hsa-miR-935
